Gene set: formins
Species: Homo sapiens
Database: Harmonizome dataset GeneRIF Biological Term Annotations
Set type: biological term
Association: gene-biological term associations from literature-supported statements describing functions of genes
Measurement: association by literature curation

Genes (8):
- ARPC2 (actin related protein 2/3 complex subunit 2)
- CDC42 (cell division cycle 42)
- DIAPH3 (diaphanous related formin 3)
- FMN1 (formin 1)
- FMNL1 (formin like 1)
- INF2 (inverted formin 2)
- NCKIPSD (NCK interacting protein with SH3 domain)
- RHOB (ras homolog family member B)
